# HS 38.T

Organism: Homo sapiens
Source: Harmonizome dataset Klijn et al., Nat. Biotechnol., 2015 Cell Line Gene Expression Profiles
Set type: cell line
Association: gene-cell line associations by differential expression of gene across cell lines
Measurement: gene expression by RNA-seq

High expression (881):
TSLIG3A, KDELR3, TMEM263, CKAP4, FBN1, ARF4, GPX8, RGMB, NEK10, SEC31A, TNFRSF10D, FKBP7, EVA1B, COPZ2, SCFD2, SEC24D, CTSK, SLC17A5, CDKN1A, P3H3, NPHP3, TXNDC15, NECTIN3, DNASE1L1, GLT8D2,
FAM114A1, ARMH4, SAR1A, FAM229B, LRRFIP2, LRP1, EFEMP2, SGCB, ENPP1, MGARP, MMP19, ARMCX3-AS1, KCTD10, SLC35B3, ANO10, ARMCX3, PLPP3, SLC39A13, YIPF3, PAPPA, MAGED1, ZBTB47, NDEL1, PGM3, P3H1,
CREB3, IGDCC4, CLIP3, SIX1, RGMB-AS1, ZMAT3, FKBP10, SEPTIN11, GAS6, SERINC4, CERCAM, ZNF497, ENTPD4, PTGS1, CC2D2A, MAP1A, TMEM214, ANKRD53, RTL8C, SMPD1, LRRN4CL, IKBIP, TCEAL3, TMEM106A, CHPF2,
MIR22HG, DDR2, MXRA8, SEC23A, NIPAL3, ZNF846, TBC1D8B, WLS, TNFSF12, C3orf18, SLC38A6, DNAAF9, YIPF5, MN1, RECK, TICAM2, CYBRD1, FBXL2, FKBP14, SEC22B, HSPB6, PRRC1, CPED1, MIR671, OSTC,
RND3, EMILIN1, DACT3, USO1, NYNRIN, GOSR2, PCOLCE, NFATC4, OST4, TCEAL8, DPH3, BET1L, PIP5K1C, LAPTM4A, PKD2, A1BG-AS1, SEC61A1, PRAF2, BMERB1, SERINC1, C1orf54, CCDC71L, GBF1, PCDHGB6, SLC61A1,
HDLBP, NDST2, LMOD1, PDE5A, IGFBP4, CNIH3, APPL2, WBP1L, PLCD1, MFAP2, RCN1, SEC13, DHDDS, IFT20, PCDHGA10, TCEAL9, UROS, LOC399491, RRAGA, ARFGAP3, UBE2E3, PCOLCE-AS1, PLA2G15, SELENOM, PLPPR2,
LARP6, MAN2B2, RGL1, ARSK, TMED7-TICAM2, MXD4, DRP2, FHIP2B, LRRC17, NPR2, SGSH, CPEB2, SAMD14, NOMO2, CNST, NISCH, CROT, IFI27L2, NEXN, FZD7, B4GALT7, SLC12A4, NID2, MIR4800, PARVA,
COL6A2, VASN, SLC30A4, MRC2, THBS4, GOLM2, RCN3, PODNL1, CYB5R3, COPB2, RSU1, ARLN, STAT2, SOCS5, ADH5, ERLEC1, CCDC149, GLT8D1, KCND1, CITED2, GPR176, COL6A1, PRSS12, MYLK-AS1, ARL1,
PLBD2, CYB5D2, EPG5, PCDHGC5, DAB2, GNAI2, SLC35F5, SCYL1, PLIN3, PCDHGB7, ERMAP, CNPY4, CCDC81, COL16A1, PCDHGC4, CALCOCO1, TMEM131, ARMCX6, SCN1B, COL1A1, NAGK, ILK, LEPR, PCDHGA4, PCDHGA1,
PCDHGA3, PCDHGB1, PCDHGA9, PCDHGB4, PCDHGA6, RFTN2, TECPR2, C14orf119, PCDHGA2, LINC00933, PCDHGA8, PCDHGA5, IL11RA, PCYOX1, LTBP2, MYL9, ARMC9, PCDHGB3, MAGED2, MYLK, FZD2, PCDHGB2, PRCP, SIL1, ATOSB,
ENG, TWSG1, RABAC1, PCDHGA12, TPM2, TSC22D2, CNTNAP1, HECW2, TPBG, PLD3, TBC1D19, OXTR, GSTM2, DNAPTP3, SERPINF1, PCDHGA7, STX12, C8orf58, EIF2AK4, ZC3H7B, LAMB2, TPRG1L, TAGLN, PCDHGC3, TBCK,
SNED1, HTR7P1, AHRR, PLXNA3, RAB11FIP5, GPRASP1, TMF1, MRAS, UBFD1, CACNA1C, RASGRF2, MIR22, FABP3, COL12A1, GOLGA4, PCDHGA11, TMEM115, CAPZB, PCDHGB5, ZNF154, STX1B, SLC39A7, SNPH, C12orf75, FER1L5,
LOX, TMEM234, REXO2, SAP30L-AS1, RRAGB, F2R, SNX18, TMEM45A, LEPROT, XKR8, EID1, TSPAN5, RTN4, BBS9, MAGI2, ADD1, GOLGA2, ZFYVE1, PTPN13, KLHL9, VPS39, CALD1, POFUT2, SH3BGRL3, BBS7,
CALU, P4HA2, PEX12, CERS5, TMEM167B, C11orf24, SSPN, GOLGA3, PARD3B, ZEB1, PMM1, FAM120B, HERC4, RBFOX2, PHETA2, FGF2, CCDC92, IRAG1, ARL2BP, COQ10B, HGSNAT, FHIP2A, SHISA4, CNEP1R1, PDE4DIP,
TSPO, SH3PXD2A, LRP10, UACA, VWA5A, GRAMD2B, TCTA, GPSM1, YIPF2, CLN5, FBLN1, ZNF449, CTNS, TRAM2, ACBD3, PNPLA3, SURF4, RAB23, LRRC41, ADGRA2, SLC38A7, ACO1, P3H4, CDK2AP1, SIX4,
A1BG, WIPI1, MCFD2, MAPK11, DPY19L3, AEBP1, RPGRIP1L, LAMA2, ALDH1L2, APBA1, GPR68, NUDT6, MFAP4, REEP2, PGRMC2, MSX1, ACTR1A, PI4KAP1, SPOCD1, FCHSD1, GABARAP, CREB3L2, RRBP1, KIRREL3, OPTN,
PIGG, SOCS2, TRIM32, PAPSS2, AGA, SRA1, MED23, ITFG1, TTC3, TBC1D20, MAP3K5, B3GNT9, CLIC4, PHF1, DEXI, TNFRSF10C, ARSA, MARVELD1, RAI14, TIMP1, ZNF578, EXTL2, CRELD1, BTRC, LCAT,
HEATR5A, CDC42EP3, GGCX, TSPAN10, IGIP, MAP4, JCAD, UBE2Q2, STOML1, CHIC2, TMEM150A, CREB3L1, KDELR2, SHBG, SOCS1, TSC1, HCFC2, PGRMC1, SNX19, TMEM184B, STAM2, DDAH1, WNT5B, TMEM39A, KCTD12,
ETV1, SLIT2, RRAGC, RFNG, LMF2, ZNF561-AS1, RPS27L, CHPF, ACTA2, MAPK7, CD151, RTL8B, P4HA1, ZBTB4, CD63, SEC24A, NPHP3-ACAD11, DAP, PLOD1, ANXA5, GAL3ST4, TMEM167A, PTPN21, PIK3IP1, NPHP3-AS1,
RAB13, SPAG8, TULP3, ATP2B4, RFLNB, NABP1, BORCS7, ZSWIM8-AS1, SLC35E1, VKORC1, PCDHB10, COPB1, SUGCT, NAALADL1, LGALS1, SEPTIN10, SPARC, SPTY2D1, LTBP1, TNS1, ZCWPW2, LOC100652925, PI4K2A, LACC1, NTAN1,
RER1, ARHGAP10, CACNA1A, ANTXR2, UFM1, SCN8A, FSTL1, KHDRBS3, FXYD5, THSD4, CMYA5, AK1, MGAT1, ITGA5, SAT2, LAMC1, DYRK4, RNF145, GMPPA, MEIS2, TGFB1I1, KANK2, DEGS1, ARHGAP24, ATP8B1,
MTFR1L, SDF2, EHD2, TSTD3P, ATP10D, SWI5, CD81, GLB1, ATP8B2, IFFO1, SLC38A2, PRDX6, MAP3K12, MAP3K7CL, DMPK, LMAN1, SPAG7, OAZ2, AP2A1, ADCY9, RAB1A, KLHL20, NAGLU, FBXL9P, TMED9,
MTMR10, DYNLT4, CATSPERE, FGFR1, ADM, ZCCHC24, TP53BP1, PEA15, MON2, BTBD9, PGBD3, CSRP2, TMEM237, BACE1, GALNS, SYNE1, SNAI3-AS1, DCHS1, IGFBP7, RNF185, ACVR1, ANXA6, ITGB1, PDLIM2, POLR2L,
TVP23C, NR4A3, TPST1, COL5A2, TCF12, TTC8, CYP2U1, NXPE3, EVI5L, SEC16B, SLC35C1, EEA1, FAS, ITPRID2, LOC100505549, SLC16A6, NBPF1, TK2, APH1B, ASCC3, EPAS1, TPM1, LYSMD3, C1orf122, TFE3,
DNMBP-AS1, VAT1, RAB3B, PPP1R12A, CSAD, SASH1, LMO7, DNAJC13, EXT2, NT5E, CUL7, NUDT16, ZSWIM8, KLHL10, MFSD1, ITGA10, ARHGAP1, GALNT10, HIC1, HMGCL, EOGT, CCDC80, REV3L, CD59, TMEM117,
ATP6AP2, CDC50A, KLHDC1, TNS2, CYB5R1, GLIPR1, ISCU, BACE1-AS, COPS7A, PLEKHM1, DNAJC25, CCN2, ZHX3, GOLGA6L5P, SKIC3, PEAK1, RBPJ, CHIC1, EVI5, GIT2, GOLT1B, S100A13, TBC1D17, GMPR, ARCN1,
PDE4B, TIMP2, H6PD, GNB3, TMEM240, H2AC6, FKRP, PPM1M, CLMP, MIR635, LYRM9, RRAS, WFDC21P, SERPINH1, DGKA, MMP14, S100A4, SEC23IP, DRAM1, GORAB, ZNF106, NCSTN, STON1-GTF2A1L, UBXN6, SIDT2,
FAM43A, CYLD, DUBR, GSDME, YIF1A, MINDY2, ADAMTS4, PLPP5, PXK, TMEM165, SERF2, ATP6V1D, ZNF621, CLN8, GLG1, NACAD, NPR3, VPS53, NBR1, TLN1, ZSCAN30, SMURF2, CAMK2D, APAF1, ARHGEF40,
LOC100507156, KDELR1, SMARCD3, TSPAN4, TCTN3, SLC16A4, CAMTA2, EXOG, B4GALT4, STC2, SLC25A20, TCAF1, TOM1, CERT1, MYDGF, NLGN2, SPEG, MSMO1, DCUN1D3, JOSD2, GSTM1, SGTB, RARS2, RNF215, ELMOD3,
APBB1, XPC, LOC124685, TRAK2, DTWD1, NKIRAS1, COG1, TMED3, NBAS, SPIN2A, ZYX, ZDHHC8, FKBP1B, PELO, PRRT3, VCL, UGGT2, TMEM260, MIR1282, LY6G5C, SAMD8, TMX3, NEXN-AS1, FLJ44635, SSH1,
MBD5, ADHFE1, UBE2Q2P1, S1PR2, ORAI3, STON1, FNDC5, FBXW8, BLOC1S2, C6orf89, SLC20A1, SNX8, SCARF2, PTPRM, ECM1, TM2D1, GLMP, C17orf107, ADAMTSL4, ABI3BP, DNAJC16, TAX1BP3, BIVM, ANKRD42, RHBDF1,
SUMF1, LOC100507053, ZDHHC16, HEMK1, LOC100294033, LOXL3, TP53TG1, TRIM22, AP3B1, ADPGK, GBE1, SSC5D, ARL3, FIP1L1, KCTD21, CETN2, NR2F2, ZER1, LOXL2, MTMR9LP, TMEM25, CASTOR1, ARHGEF17, KLHL22, RBM43,
TBC1D23, CAP2, GSN, RRAS2, TMEM8B, MICAL1, PRKCE, CD99L2, TBCEL, HSD17B14, MAN1B1, BTBD19, BDH2, CDC42BPA, LOC100507507, TMEM220, TRAPPC1, BBS4, SPG7, NUDT2, FAM114A2, MAP1LC3B, RFTN1, SPRED3, TMTC3,
CSGALNACT2, RNF170, SEPTIN2, SECTM1, ERCC6, ARHGEF25, DENND10P1, AAK1, ARID5B, MEGF6, CSPG4, WDR37, DOLK, CTSL, CALHM2, MAP3K20, POU2F2, CRIM1, GORASP1, SPON2, ALG11, TXNDC5, ACTR10, FYCO1, BLTP1,
TUBA1A, RGS2, THBS1, ST6GALNAC6, NECAP2, DCTD, ACOX3, TMED7, ATE1OSP, BRI3, BTN2A1, UBQLN2, FEZ1, PFDN5, TRAM1, RHOQ, AZI2, ZNF771, APPBP2, VPS8, PDIA5, FAM8A1, BLOC1S5-TXNDC5, TMEM158, RWDD1,
RUSC2, RCBTB1, KLC1, EEF1A1, PJA2, PEAR1

Low expression (701):
URB1-DT, VWA5B2, AKAP1, POU2F1, CHRNA3, EXOSC5, GRK6, OTX1, PNPT1, C2orf15, ICMT-DT, RPS6KA1, DENND6A, PRIM1, TET3, HSDL2-AS1, PARD6B, LOC100287042, KCNQ1OT1, CKS1B, RNF44, ZNRF2, TAF4, DLX4, GGCT,
GSTZ1, SASS6, MYBL2, DKFZP586I1420, KIAA1958, SNORA71A, PAAF1, IRF5, CEP72, RFC5, GUCA1B, SLC25A5-AS1, TPPP, CARMIL3, NODAL, HES6, SLC4A1, SLC25A5, SLC29A1, BCL2L11, MIR600, CCDC138, DEPDC1B, LINC01176, CYRIB,
RFC4, DHODH, FASTKD4, NOC4L, MCIDAS, BLTP3A, U2SURP, LIN9, PHOSPHO2-KLHL23, SHMT1, LOC100291105, DBF4, RNF138P1, RMI1, PDCD2L, RIMS3, IL12RB2, TIGD3, TMEM139, LRRC70, SAPCD2, PCP2, FBXO45, NR2C2AP, SULT1A2,
PRUNE1, SLC25A19, TBC1D31, FANCD2OS, ARAP2, BRI3BP, TWNK, NEK4, RUMY1, RBM15, RBM38, XPO5, CHD7, CDK1, QTRT2, EFNA1, NR6A1, TFAM, RFC2, FANCD2, TRAF2, CKMT2-AS1, DHRS2, ARRB2, POLR1B,
NCAPH, TFAP4, TPD52, HSPD1, RCC2, NUP205, DSCC1, BEND3, SGO1, SP4, ATL2, GEMIN8P4, DDX11-AS1, CHRNA5, GINS3, DCTPP1, SPOCK2, E2F1, MRPS30, TERT, RCE1, PRPS2, FIRRM, WDR74, PAK6,
ANP32A, NEK2, NUP85, SPC25, KLHL23, PALB2, ARL6IP1, SFMBT1, ACTR3C, ALOX12B, BLM, TUBD1, ABHD3, SLC19A1, TTLL12, TOPBP1, METTL21A, FKBP4, GINS1, TTF2, UBE2T, TEKT4P2, CDKN3, MCM3, NDC1,
ABCG5, SRSF7, PAXIP1-DT, EPOP, ASF1B, FAM117B, ACTL6A, PTGES3, RASIP1, LCLAT1, MARS2, GPN3, TSEN54, HOXA-AS3, NUP107, DPH6, GCH1, TMPO, CACYBP, SGF29, PGAM5, CMSS1, LOC100506248, PUS7, CDT1,
SLC25A10, GMPS, CCT5, PPP1R13B, RSRC1, GEMIN2, PHF14, USP37, SAMD1, SRSF3, ZNF273, RAD9A, RFC3, B4GALNT3, POC5, EZH2, CNFN, TTI1, GTF2E1, FASTKD3, HASPIN, SINHCAF, TBR1, CDC45, MTIF2,
ZNF121, NUP35, HNRNPA2B1, TMC8, MIS18A, MYO1G, RAD21, NUP155, POLA1, GTPBP3, LOC100134091, CATSPERZ, MIR4641, ATAD5, SLC2A4, CENPA, MTBP, SRCIN1, RPS6KA5, NUSAP1, BMP8B, MIF4GD, NT5C3A, KIF22, NUDCD2,
RELT, RBM14, MAIP1, RRM2, RUMY4, GPR146, UCHL5, MTFR2, TEDC1, CSE1L, ATAD2, FBXO46, NOLC1, PA2G4, ESPL1, RPA3, MAP3K1, AUNIP, TIMELESS, CRYZ, PGM2, LOC401068, CSTF2, CDHR5, RAD51AP1,
USP1, TPRKB, CCNF, SLC25A13, DCST1, OIP5, EXO1, GKAP1, CLMN, EFNA3, PYGM, DKC1, TIMCC, MSH2, LOC283588, LHB, CBX4, TRMT61B, DDX55, C19orf48P, PIM3, POLR3K, KTN1-AS1, RNASEH2A, YEATS4,
LOC100507670, ANAPC1, INTS7, DDX18, PRMT3, CHAF1B, CRYBG2, LOC100507258, LOC440300, DDIAS, NOP58, PDIK1L, RAD54B, FANCI, SAFB, SUV39H2, DUS4L, DUS3L, BUB1B, OCLN, SNRPA, SLC67A2, C17orf58, STRBP, E2F8,
SEMA4D, FOXP4, GART, NOL11, RMND5A, CENPH, TROAP, TIMM10, SLC37A4, FOXD2, RNF138, ZNF92, HDGF, KIF2C, SLC68A1, CCNB2, POLR2I, NUP160, OAZ3, POLD1, KMT5C, MCM2, MRPL21, CASZ1, PARPBP,
MTFP1, ACTR5, RNF168, LBR, KNOP1, NUF2, CNNM3-DT, PAQR4, TPX2, E2F2, CDC25C, LIPT2, ITGAX, MYCL, MRPS17, ORC1, TRAIP, CEP85, CDC6, CACNA1I, L2HGDH, ITGB3BP, LMNB1, MCM6, STIL,
SRSF2, PTBP1, FGD3, CD101, DTL, RPS16, PIGA, PLK1, RNF5, TUBGCP4, PMS2, MSL2, RND1, CPSF6, RCL1, LSM8, EXOSC2, MIS18BP1, HMMR, EMC3-AS1, SSRP1, SNRPA1, TIGD4, RMI2, LOC100506473,
CNOT6, MCM7, MGC16142, LOC728715, ASRGL1, ALG10, DCP2, SURF2, KIF4A, VRK1, CENPK, H2AZ2, RCC1, GMNN, RBM12, PRELID3B, SNHG17, PPM1G, HROB, RPRD1B, FRG1BP, IMPA2, FBL, HNRNPU, RSPH1,
CDYL, ZNF680, SNRPB, ZNF782, TICRR, BRCA2, SMUG1, NRF1, IGFLR1, TAF4B, LOC399815, AXIN1, UNG, CBX2, DDN, ESR2, AHCTF1, TDRKH, B3GNT4, FOXO1, DNA2, CNNM3, EFTUD2, POLD2, ELOVL7,
LINC00235, KCNK7, RDH13, DNAH2, PSMG3, GP6, E2F6, SNX10, GCSH, MIS12, UBL7-DT, TMCO6, ZNF267, LOC642423, PPP4R3B, YWHAEP1, WDR89, LMTK2, CBX3, RIF1, KCNN1, RAD21-AS1, TAF8, TCEA1, KIF18A,
HSPE1, HAUS8, KIF11, NCAPG, HAUS5, HDHD5, PPAT, CBX8, KIF15, SNHG15, LOC100289495, CIMAP1B, MND1, CLN6, GTPBP10, DDX39A, PKMYT1, JADE3, KPNA2, MED30, BIK, FOXD2-AS1, HSP90AB1, TMEM164, DHX9,
BIRC5, ANP32B, CWF19L1, CCT6A, THEM6, FZD5, PER2, KNTC1, ENO1-AS1, YDJC, ZNF786, LOC100652972, ZNF670, UBE2C, ISG20, SNRPD1, RLF, AIMP2, DNAJB13, SNRNP200, SBK1, ECSIT, MCM4, DCLRE1A, USP39,
LYAR, SIK1, BRCA1, SFPQ, IQCB1, ACSBG2, GOLGA2P7, LRRC45, TRA2B, DPH2, MAD2L1, TRIB1, MAPKAPK5, TMEM209, STRA13, TSPAN33, HDAC1, NDUFB9, AFG2B, PRPF38A, ZNF385C, PARP1, TEX19, HNRNPL, RBMX,
APOO, HNRNPK, CTSV, KCNJ14, TMC6, POLR2H, ZDHHC12, BCOR, ALG6, RSBN1L, CCNB1, RALGAPA2, TYSND1, PPP1R15B, NUP50, CENPM, STIP1, TTK, EAF1, PPTC7, MCM10, RTBDN, CDK18, NCAPD2, GTF3C5,
ZNF620, CORO7-PAM16, CHAC2, TSTD1, NAIP, RNPS1, CEP83-DT, LINC00987, PTBP3, ARHGAP45, CCT3, TMPO-AS1, BUB1, BRIX1, XPO1, SS18L1, CNOT10, DNAJA3, LOC646778, CDCA5, TEDC2, XTBD1, NASP, ZNF670-ZNF695, SIDT1,
ZNF165, CS, SET, UPB1, RHPN2, PAXX, XRCC2, GOLGA2P5, MUC3A, TMEM177, CD58, DHRS13, F11R, MTF2, NCAPD3, SRSF1, LYPLA1, EIF4A3, FAM24B-CUZD1, TRAP1, PAXIP1, HSPE1-MOB4, PRPF19, FANCM, LRR1,
KCNQ4, INCENP, PLK4, ZNRF3, SIN3A, GJA9-MYCBP, ISOC1, GPATCH1, NCAPG2, OLA1, ZC3H8, NTAQ1, SUV39H1, C10orf95-AS1, CDCA8, GTSE1-DT, MMS22L, TTF1, MCCC2, WDR53, KICS2, RBM48, ICA1, FUT1, AATF,
RBM12B-AS1, MYCBP, NAF1, CCHCR1, NUP210, ARL4A, CCDC163, MIR600HG, PLS1, STEEP1, FLVCR1, PMCH, NAA25, TUBB4A, PHOSPHO2, FIGNL1, SCARNA16, URB2, PLEKHH1, MIER3, GRK2, MCTS2, ZNF138, SERPINF2, PHB1,
MLXIPL, DGKD, FAM81A, PAXBP1, ATP8B5P, MATK, EED, MIX23, RPIA, PARP12, BARD1, HSD17B10, PATZ1, NHERF1, HNRNPA3P1, CDK5RAP1, FANCL, PSMA2, DDX51, C19orf44, NHP2, BORA, DLEU2, LOC100507599, ZNF696,
SGK2, GRHL1, TECR, LOC344967, PRPH, KIF14, TRAF3IP3, PRRG2, CCSAP, ZWINT, FLAD1, AIF1L, TASP1, POT1, RDM1, ESRRA, BUD23, SNORA5C, USP42, ATG4D, NSUN5, GPBP1, JPT2, SNORD88B, COA1,
RPL29
